Organism: Caenorhabditis elegans
Source: WormEnrichr library GO Molecular Function AutoRIF
Set type: genes linked to the term through PubMed papers that mention both

Genes (44):
let-60, hif-1, unc-24, mtl-2, mec-6, gst-19, mec-4, ced-9, gst-4, dnc-3, hal-3, daf-16, cel-1, daf-2, pmk-1, stl-1, dnc-2, mec-10, mev-1, daf-12, wdr-23, lig-4, bli-4, apn-1, hsp-16.2,
ace-3, gst-8, elt-3, elt-2, mec-2, cdc-48.3, exo-3, skn-1, brap-2, ddb-1, mtl-1, gsto-1, gst-10, cul-4, gsk-3, rpm-1, gst-7, dnc-1, air-2

Gene set: glutathione transferase activity (GO:0004364)
